Alopecia totalis
Homo sapiens, Enrichr library DisGeNET

Set type: genes associated with a disease
Resource: https://www.disgenet.org

Genes (10):
- GJB6 (gap junction protein beta 6)
- HIRA (histone cell cycle regulator)
- HLA-DRB1 (major histocompatibility complex, class II, DR beta 1)
- IL1RN (interleukin 1 receptor antagonist)
- KCNJ4 (potassium inwardly rectifying channel subfamily J member 4)
- MBTPS2 (membrane bound transcription factor peptidase, site 2)
- RBM45 (RNA binding motif protein 45)
- RIPK4 (receptor interacting serine/threonine kinase 4)
- VDR (vitamin D receptor)
- WDR11 (WD repeat domain 11)
